PMC6208860-12035 2018 1036 MOESM1 ESM.docx-1-DOWN-regulated AD-genes 9
Homo sapiens, Enrichr library Rummagene signatures

Study: PMC6208860
Set type: gene sets mined from supplementary tables of open-access papers
Resource: https://rummagene.com/

Labelled down (74):
- TRIM45 (tripartite motif containing 45)
- ZFP64 (ZFP64 zinc finger protein)
- GFUS (GDP-L-fucose synthase)
- VSTM2L (V-set and transmembrane domain containing 2 like)
- XK (X-linked Kx blood group antigen, Kell and VPS13A binding protein)
- UQCRQ (ubiquinol-cytochrome c reductase complex III subunit VII)
- TUBA1B (tubulin alpha 1b)
- WDR7 (WD repeat domain 7)
- YEATS4 (YEATS domain containing 4)
- TUBA1C (tubulin alpha 1c)
- WASF1 (WASP family member 1)
- UNC79 (unc-79 subunit of NALCN channel complex)
- TYRP1 (tyrosinase related protein 1)
- ZCCHC7 (zinc finger CCHC-type containing 7)
- ZKSCAN3 (zinc finger with KRAB and SCAN domains 3)
- TTYH1 (tweety family member 1)
- ZSCAN5B (zinc finger and SCAN domain containing 5B)
- YAE1 (YAE1 maturation factor of ABCE1)
- WBP2 (WW domain binding protein 2)
- ZSCAN18 (zinc finger and SCAN domain containing 18)
- ZNF706 (zinc finger protein 706)
- WDR47 (WD repeat domain 47)
- VPS4B (vacuolar protein sorting 4 homolog B)
- TRAPPC6A (trafficking protein particle complex subunit 6A)
- VDAC2 (voltage dependent anion channel 2)
- UQCR10 (ubiquinol-cytochrome c reductase, complex III subunit X)
- ZNF334 (zinc finger protein 334)
- TTC3 (tetratricopeptide repeat domain 3)
- TUBG2 (tubulin gamma 2)
- VAMP2 (vesicle associated membrane protein 2)
- TRIM9 (tripartite motif containing 9)
- VBP1 (VHL binding protein 1)
- TSPAN7 (tetraspanin 7)
- UBC (ubiquitin C)
- VWC2 (von Willebrand factor C domain containing 2)
- GET1 (guided entry of tail-anchored proteins factor 1)
- UBLCP1 (ubiquitin like domain containing CTD phosphatase 1)
- SKIC8 (SKI8 subunit of superkiller complex)
- TRIM54 (tripartite motif containing 54)
- U2AF1L4 (U2 small nuclear RNA auxiliary factor 1 like 4)
- YWHAG (tyrosine 3-monooxygenase/tryptophan 5-monooxygenase activation protein gamma)
- WNT10B (Wnt family member 10B)
- TRPC1 (transient receptor potential cation channel subfamily C member 1)
- ZNF236 (zinc finger protein 236)
- WBP4 (WW domain binding protein 4)
- TSR2 (TSR2 ribosome maturation factor)
- YTHDF2 (YTH N6-methyladenosine RNA binding protein F2)
- TRHDE (thyrotropin releasing hormone degrading enzyme)
- TRIM37 (tripartite motif containing 37)
- ZKSCAN4 (zinc finger with KRAB and SCAN domains 4)
- USP11 (ubiquitin specific peptidase 11)
- ATP5MK (ATP synthase membrane subunit k)
- ZSCAN5C (zinc finger and SCAN domain containing 5C)
- ZSCAN5A (zinc finger and SCAN domain containing 5A)
- ZFPL1 (zinc finger protein like 1)
- TRAPPC13 (trafficking protein particle complex subunit 13)
- UBQLN2 (ubiquilin 2)
- WDR54 (WD repeat domain 54)
- TUB (TUB bipartite transcription factor)
- UBXN8 (UBX domain protein 8)
- UGP2 (UDP-glucose pyrophosphorylase 2)
- TRAPPC2L (trafficking protein particle complex subunit 2L)
- WIF1 (Wnt inhibitory factor 1)
- ZSCAN5DP (zinc finger and SCAN domain containing 5D pseudogene)
- ZBBX (zinc finger B-box domain containing)
- UQCC1 (ubiquinol-cytochrome c reductase complex assembly factor 1)
- ZNF25 (zinc finger protein 25)
- TTPAL (alpha tocopherol transfer protein like)
- TRMT10C (tRNA methyltransferase 10C, mitochondrial RNase P subunit)
- VRK1 (VRK serine/threonine kinase 1)
- TRUB1 (TruB pseudouridine synthase family member 1)
- TSPAN13 (tetraspanin 13)
- TSPYL4 (TSPY like 4)
- YWHAB (tyrosine 3-monooxygenase/tryptophan 5-monooxygenase activation protein beta)
